Organism: Mus musculus
Source: DoRothEA, low-confidence levels D and E
Confidence scale: A (highest, curated) to E (lowest, predicted from motifs or co-expression)

Confidence E, positive mode of regulation (542):
Ankrd27, Pura, Prkacb, Map4, Creb3l2, Cfl2, Rab3gap1, Xpo4, Palld, Kifbp, Septin7, Med21, Hint3, Klhl20, Rdx, Slc35a5, Zbtb4, Dock7, Cbll1, Tjp1, Mpp7, Eif5a2, Pik3ca, Rap1a, Yipf4,
Rabgap1, Dmd, Pik3r1, Ubr1, Itga9, Tmem47, Dixdc1, Cep120, Zyg11b, Tgfbr2, Yap1, Atl1, Prickle2, Stxbp4, Cul2, App, Tgoln1, Zfp438, Kl, Msantd4, Mfhas1, Aff1, Mbd5, Wdr35, Utp14b,
Setx, Pde3a, Man1a, Kpna4, Prkab2, Crkl, Ppp2r5e, Rab23, Efna3, Tcea1, Psip1, Tab2, Pdp1, Stag2, Atg4c, Tead1, Cab39, Cdc42ep3, Tor1aip1, Dpy19l3, D1Pas1, Adcy9, Pds5a, Rad21, Taf2,
Hps3, Mbnl1, Rock1, Fbxo34, Bmpr1a, Epc2, Hras, Tmem106b, Stard3nl, Klhl23, Ccdc91, Adprh, Rock2, Fer, Dennd5a, Fyttd1, Cwc22, Ppp1r12b, Setd2, Synj2bp, Hibadh, Slc22a5, Cadps2, Wnk1, Ctbp2,
Rhoq, Asxl2, Rps6kb2, Galc, Bicd2, Vps13c, Ppp1r12a, Ostm1, Mitf, Nbr1, Rassf8, Skap2, Lpp, Vcl, Klhl9, Akap6, Casp8ap2, Golim4, Tln1, Tmem245, Egln1, Crk, Crim1, Pbrm1, Rnasek,
Foxn3, Itgb1, Ktn1, Armcx3, Setd7, Ppp2r5c, Kctd12, Pcgf5, Pcdhgb2, Zhx2, Creb1, Vps35, Med1, Cilk1, Msh6, Ctnnb1, Gpc4, Sec62, Fyco1, Camsap2, Fbxo8, Eif4a2, Dnajc21, Trip11, Cav1,
Crebl2, Efcab14, Pcdhgb7, Fto, Ice1, Ccser2, Spin1, Hps5, Scmh1, Hectd2, Kif1b, Strn3, Cnot1, Zc3h7a, Map1lc3b, Jmy, Lrch1, Eif4g2, Itsn1, Sorbs2, Slain2, Pkd2, St13, Rsf1, Khdrbs3,
Arb2a, Tnpo1, Cysltr1, Fermt2, Dnajc13, Sestd1, Myo9a, Kif5b, Nckap1, Crtc3, Fbxo30, Abraxas1, Dbt, Mef2a, Sh3glb1, Stag1, Zfhx3, Sirt1, Rps6kc1, Pbx1, Lrrc58, Bltp3b, Sel1l, Amotl1, Lats1,
Paip1, Kat2b, Rap1gds1, Setd3, Ube2q2, Dip2c, Tacc1, Fnbp1l, Ilk, Topors, Spty2d1, Son, Esyt2, Ankrd40, Osbpl11, Ndfip1, Rnf168, Mpdz, Phf20, Tgfbr3, Dync1i2, Herpud2, Pard3b, Slc9d1, Map9,
Plcl1, Prkg1, Fchsd2, Shoc2, Naa30, Nkiras1, Skic3, Smarce1, Kpna3, Akt3, Ncoa4, Ubr2, Taf3, Ap4e1, Ttc33, Apc, Bbx, Arhgap5, Atp2b4, Polk, Hectd1, Fry, Chm, Bmpr2, Pigk,
Mmgt1, Zfp1, Capza2, Tlk2, Thrb, Ehbp1, Slc25a53, Osbpl8, Utrn, Cnnm2, Utp14a, Hipk3, Atl3, Dusp19, Ralgapa1, Fam20b, Wdr7, Nptn, Zeb1, Zbtb1, Rab30, Rc3h2, Rabep1, Septin10, Efr3a,
Zfp518b, Dctn1, Trim23, B230219D22Rik, Wipf1, Parva, Nfe2l1, Lrp12, Tcf12, Ankrd50, Agps, Klhl38, Sh3bgrl, Zfr, Tcp11l1, Ube3a, Dnajb6, Ipo7, Nbas, Atrx, Hcfc2, Mapre2, Wdr44, Eif2ak4, Dhfr,
Helz, Pten, Ythdf3, Bicral, Jade2, Diaph2, Thap1, Zmynd11, Pafah1b1, Popdc1, Snx18, Pcyox1, Fam8a1, Fbxw11, Usp34, Mbnl2, Enox2, Syt11, Eif4e3, Wac, Naa15, Recql, Scrn1, Enpp4, Btbd7,
Secisbp2l, Cert1, Stap2, Tmx4, Man1a2, Prune2, Pgm5, Itgav, Nedd4, Zfp148, Lmod1, Rb1, Ppm1a, Dym, Ranbp2, Sdad1, Macf1, Arl8b, Ncoa2, Cdc73, Soat1, Atp2c1, Vezf1, Rsu1, Cggbp1,
Zfp644, Tek, Ctcf, Baz1b, Heatr5a, Vps37a, Trappc8, Map4k3, Appbp2, Oxld1, Wdr47, Tecpr2, Cyp2u1, Churc1, Ric8b, Klhl42, Cebpz, Ap1s2, Atf7ip, Brd7, Antxr2, Slmap, Cdc42bpa, Gyg1, Zbed3,
Pds5b, Sos1, Nek9, Dock11, Stard13, Fam13c, Tmem230, Nxpe3, Yy1, Pum2, Fzd7, Rap2a, Rev3l, Rnf38, Csde1, Pdcl, Upf2, Nfyb, Cap2, Golph3, Qki, Atf2, Ubxn4, Slc22a21, Gpd1l,
Exoc6b, Reep3, Ppp2r3c, Appl1, Filip1, Fbxo32, Klf7, Socs5, Usp25, Cpne3, Cse1l, Bcl2, Arhgap31, Nek1, Bmi1, Me2, Trak2, Ankrd46, Ube2j1, Ide, Sp4, Lims1, Fbxl3, Rnf180, Bbs10,
D630045J12Rik, mt-Co3, Synpo2, Cald1, Aida, Nek7, Smarca5, Ubqln2, Zfyve9, Ppp3cb, Mtdh, Arih1, Gns, Nr3c1, Cdyl, Dstn, Tns1, Bcap29, Ckap5, Rbm18, Mylk, Cacna2d1, Sgcb, Rybp, Msrb3,
Itpr1, Rassf3, Gkap1, Fem1b, Rapgef2, Nectin3, Zc3h13, Ddx3x, Otub1, Ano6, Pals1, Erc1, Dipk1a, Trim37, Serinc1, Akap11, Cep104, Spire1, Itsn2, Gne, G3bp2, Daam2, Spopl, Ptpn14, Mtmr9,
Lypla2, Klhl28, Lhfpl2, Trmt1l, Dync1li2, Twsg1, Spart, Fnip2, Clic4, Il6st, Zranb1, Jak1, Dyrk1a, Kidins220, Exoc5, Clasp2, Rab11fip2, Ankrd17, Mapk1, Rnf14, Ror1, Scarb2, Zfp143, Mphosph9, Tyw3,
Kif13a, Eif2ak3, Sec23a, Zfp106, Klf12, Ypel5, Gid4, Hp1bp3, Fzd3, Ncor1, Eid1, Tmod1, Tmpo, Hapstr1, Gtf2a1, Fam168a, Arl6ip5, Dcaf10, Lamc1, Wwtr1, Fam13b, Usp47, Adh5, Dus1l, Cbl,
Katnal1, Zdhhc2, Lats2, Aftph, Pja2, Aff4, Dph3, Rb1cc1, Serinc3, Kcnma1, Dcbld2, Iqgap1, Hip1, Bag2, Leprotl1, Kank2, Zfp280d

Transcription factor: Zbtb38 (zinc finger and BTB domain containing 38)
